Cell type: Induced pluripotent stem cell, Undefined
Species: Mus musculus
Database: CellMarker 2.0
Cell Ontology: CL:0000034
Tissue: Undefined
Condition: normal

Marker genes (6):
- Pou5f1 (POU domain, class 5, transcription factor 1): reported as Oct3/4; company (PMID )
- Nanog (Nanog homeobox): company (PMID )
- Itga6 (integrin alpha 6): company (PMID )
- Lin28a (lin-28 homolog A): reported as Lin28; company (PMID )
- Klf4 (Kruppel-like transcription factor 4 (gut)): company (PMID )
- Sox2 (SRY (sex determining region Y)-box 2): company (PMID )
